Organism: Drosophila melanogaster
Source: Alliance of Genome Resources disease annotations
Evidence codes: IEA electronic annotation

Associated genes (1):
- MnM (myomesin and myosin binding protein): implicated via orthology, IEA based on MYBPC3 (Hsa), Mybpc3 (Mmu)

Disease: hypertrophic cardiomyopathy 4
A familial hypertrophic cardiomyopathy that has material basis in heterozygous, homozygous, or compound heterozygous mutation in the gene encoding cardiac myosin-binding protein C (MYBPC3) on chromosome 11p11.
Identifier: DOID:0110310
Synonyms: CMH4; familial hypertrophic cardiomyopathy 4
Parent terms: is a familial hypertrophic cardiomyopathy
